Organism: Homo sapiens
Source: ENCODE eCLIP, as collected in the RBP Gene Set Collection v1.0 (part 1 of 2)
Content: genes whose RNA carries reproducible eCLIP peaks of the protein in the named cell line

Bound RNAs (4356):
A1CF, A2M, AACS, AAK1, AAMP, AARS1, AASDHPPT, AASS, AATF, ABCA1, ABCA11P, ABCA5, ABCA7, ABCB1, ABCB4, ABCB6, ABCC1, ABCC2, ABCC3, ABCC6, ABCD3, ABCD4, ABCE1, ABCF1, ABCG5,
ABHD18, ABHD2, ABHD3, ABI1, ABI2, ABL2, ABLIM1, ABLIM3, ACAA1, ACAA2, ACACA, ACACB, ACAD10, ACAD11, ACAD9, ACADM, ACADSB, ACADVL, ACAP2, ACAP3, ACAT1, ACBD3, ACBD4, ACBD5, ACBD6,
ACIN1, ACO1, ACOX1, ACP6, ACSF2, ACSL3, ACSL3P1, ACSL4, ACSL5, ACSM2B, ACSM3, ACSS2, ACSS3, ACTN1, ACTR3, ACTR5, ACTR6, ACTR8, ACVR2A, ADAM10, ADAM17, ADAM9, ADAMTS6, ADAR, ADAT2,
ADCY9, ADD1, ADD3, ADGRA3, ADGRD1, ADGRG6, ADGRL2, ADH4, ADH6, ADI1, ADIPOR1, ADIPOR2, ADK, ADNP, ADNP2, ADPGK, ADSL, ADSS2, AEBP2, AFDN, AFF1, AFF4, AFG2A, AFG2B, AFG3L2,
AFP, AGAP1, AGAP6, AGFG1, AGGF1, AGL, AGO1, AGO2, AGO3, AGO4, AGPAT5, AGPS, AGTPBP1, AHCTF1, AHCYL1, AHCYL2, AHI1, AHNAK, AHR, AHSA1, AHSA2P, AIDA, AIFM1, AIG1, AIMP1,
AJUBA, AK3, AK6, AKAP1, AKAP10, AKAP11, AKAP12, AKAP13, AKAP7, AKAP8L, AKAP9, AKIRIN1, AKIRIN2, AKNAD1, AKR1A1, AKR1B1, AKR1C2, AKR1C3, AKT2, AKTIP, ALB, ALCAM, ALDH3A2, ALDH5A1, ALDH7A1,
ALG11, ALG13, ALG5, ALG9, ALMS1, ALOX12P2, ALS2, AMBRA1, AMDHD1, AMZ2, ANAPC1, ANAPC13, ANAPC1P2, ANAPC4, ANAPC5, ANAPC7, ANGEL2, ANKAR, ANKFY1, ANKHD1, ANKHD1-EIF4EBP3, ANKIB1, ANKLE2, ANKMY2, ANKRA2,
ANKRD1, ANKRD11, ANKRD12, ANKRD13A, ANKRD17, ANKRD18A, ANKRD26, ANKRD27, ANKRD28, ANKRD36, ANKRD36B, ANKRD36C, ANKRD37, ANKRD40, ANKS1A, ANKZF1, ANLN, ANO6, ANO9, ANP32A, ANP32B, ANP32E, ANXA2, ANXA5, ANXA6,
ANXA7, AOPEP, AOX1, AP1AR, AP1G1, AP1G2, AP2A2, AP2B1, AP2M1, AP3B1, AP3D1, AP4E1, AP5M1, APAF1, APBB2, APC, APEX1, API5, APLP2, APMAP, APOB, APOLD1, APP, APPBP2, APPL1,
APRG1, APTX, AQR, ARAP1, ARB2A, ARCN1, AREL1, ARF3, ARFGAP1, ARFGAP2, ARFGAP3, ARFGEF1, ARFGEF2, ARFGEF3, ARFIP1, ARGLU1, ARHGAP11A, ARHGAP11A-SCG5, ARHGAP11B, ARHGAP12, ARHGAP17, ARHGAP18, ARHGAP21, ARHGAP26, ARHGAP27P1-BPTFP1-KPNA2P3,
ARHGAP29, ARHGAP32, ARHGAP35, ARHGAP4, ARHGAP5, ARHGEF10L, ARHGEF11, ARHGEF12, ARHGEF28, ARHGEF40, ARHGEF7, ARID1A, ARID1B, ARID2, ARID4A, ARID4B, ARID5B, ARIH1, ARIH2, ARMC8, ARMCX3, ARMH3, ARMH4, ARNT, ARPC2,
ARPC4, ARPC4-TTLL3, ARPP19, ARRDC1, ARSG, AS3MT, ASAH1, ASAP1, ASB3, ASCC3, ASH1L, ASH2L, ASL, ASMER1, ASMTL-AS1, ASNS, ASNSD1, ASPH, ASPM, ASXL1, ASXL2, ATAD1, ATAD2, ATAD2B, ATAD5,
ATE1, ATF2, ATF6, ATF7IP, ATF7IP2, ATG12, ATG14, ATG16L1, ATG16L2, ATG2B, ATG3, ATG4C, ATG5, ATG7, ATIC, ATL2, ATM, ATN1, ATOSA, ATP11A, ATP11B, ATP11C, ATP13A3, ATP1A1, ATP1B1,
ATP2A2, ATP2B1, ATP2B2, ATP2B4, ATP2C1, ATP5F1A, ATP5F1C, ATP5IF1, ATP5ME, ATP5PB, ATP5PD, ATP6AP1L, ATP6V0A1, ATP6V0A2, ATP6V1C1, ATP6V1E1, ATP6V1G1, ATP6V1G2-DDX39B, ATP6V1H, ATP7B, ATP9A, ATP9B, ATR, ATRAID, ATRN,
ATRX, ATXN1, ATXN10, ATXN2, ATXN2L, ATXN3, ATXN7, ATXN7L3, AUH, AUP1, AVL9, AXIN2, AZI2, AZIN1, B3GNT2, B4GALNT4, BABAM2, BACH1, BAG1, BAG6, BAIAP2L1, BAP1, BARD1, BAZ1A, BAZ1B,
BAZ2A, BAZ2B, BBS2, BBS4, BBS9, BBX, BCAP29, BCAR3-AS1, BCAS3, BCAT1, BCCIP, BCKDHB, BCL2L13, BCL2L2-PABPN1, BCL6, BCLAF1, BCOR, BDH1, BDP1, BECN1, BEND7, BET1, BEX3, BFAR, BHMT2,
BIRC2, BIRC6, BIVM, BIVM-ERCC5, BKGD, BLTP1, BLTP2, BLTP3A, BLTP3B, BMI1, BMP2K, BMPR1A, BMPR2, BMS1, BMS1P1, BMS1P20, BMS1P4, BMS1P4-AGAP5, BNIP2, BNIP3, BNIP3L, BOD1L1, BORCS7, BORCS7-ASMT, BPHL,
BPTF, BRAF, BRCA1, BRCA2, BRD10, BRD2, BRD3, BRD4, BRD7, BRD8, BRD9, BRF1, BRIP1, BRMS1L, BROX, BRPF3, BRWD1, BRWD1-IT1, BRWD3, BSCL2, BSDC1, BTAF1, BTBD3, BTBD8, BTN3A2,
BTRC, BUB1, BUB1B, BUB3, BUD23, BZW1, BZW2, C10orf88, C11orf58, C11orf98, C17orf75, C1GALT1, C1orf52, C1QTNF3, C1QTNF3-AMACR, C22orf39, C2CD5, C2orf42, C4BPB, C5, C6orf62, C8A, C8orf33, C8orf44-SGK3, C9orf72,
C9orf78, C9orf85, CA13, CAAP1, CABIN1, CACNA2D4, CACNB4, CACYBP, CAD, CADM1, CADPS2, CALCOCO1, CALCOCO2, CALCRL-AS1, CALD1, CALM1, CALM2, CALR, CALU, CAMLG, CAMSAP2, CAND1, CANX, CAP1, CAPN12,
CAPN7, CAPRIN1, CAPRIN2, CAPZA1, CAPZA2, CARD8, CARF, CARNMT1, CARS1, CARS2, CASC19, CASC3, CASD1, CASK, CASP10, CAST, CAT, CAVIN2, CBFA2T2, CBLB, CBLL1, CBR4, CBX1, CBX3, CCAR1,
CCDC117, CCDC12, CCDC125, CCDC138, CCDC14, CCDC144NL, CCDC144NL-AS1, CCDC146, CCDC150, CCDC162P, CCDC174, CCDC18, CCDC18-AS1, CCDC186, CCDC25, CCDC34, CCDC43, CCDC47, CCDC50, CCDC57, CCDC59, CCDC6, CCDC66, CCDC68, CCDC82,
CCDC88A, CCDC91, CCDC92, CCDC93, CCNA2, CCNB1, CCNB1IP1, CCNB2, CCNC, CCNDBP1, CCNH, CCNK, CCNL1, CCNL2, CCNT1, CCNT2, CCNYL1, CCP110, CCPG1, CCSER2, CCT2, CCT3, CCT4, CCT5, CCT6A,
CCT6A2P, CCT6A3P, CCT8, CCT8P1, CD2AP, CD46, CDC14B, CDC16, CDC23, CDC25C, CDC27, CDC40, CDC42, CDC42BPA, CDC42BPB, CDC42SE2, CDC50A, CDC5L, CDC6, CDC73, CDCA2, CDCA7, CDH2, CDHR3, CDK1,
CDK12, CDK13, CDK16, CDK17, CDK19, CDK5RAP1, CDK5RAP2, CDK5RAP3, CDK6, CDKAL1, CDKL5, CDON, CDR2, CDRT4, CDS2, CDV3, CEACAM19, CEBPZ, CELF1, CEMIP2, CENATAC, CENPB, CENPC, CENPE, CENPF,
CENPK, CENPO, CENPQ, CENPT, CENPU, CEP104, CEP112, CEP152, CEP170, CEP192, CEP250, CEP290, CEP295, CEP350, CEP43, CEP44, CEP57, CEP63, CEP70, CEP72, CEP76, CEP78, CEP83, CEP95, CEPT1,
CERT1, CETN3, CFAP298, CFAP298-TCP10L, CFAP36, CFAP44, CFAP69, CFAP97, CFB, CFDP1, CFI, CFLAR, CGGBP1, CGNL1, CHAF1A, CHAMP1, CHASERR, CHCHD3, CHD1, CHD1L, CHD2, CHD4, CHD6, CHD7, CHD8,
CHD9, CHDH, CHEK1, CHEK2, CHFR, CHIC2, CHKA, CHKB, CHKB-CPT1B, CHLSN, CHM, CHML, CHMP2B, CHMP3, CHMP4A, CHMP4B, CHMP5, CHN2, CHORDC1, CHPT1, CHRAC1, CHRD, CHSY1, CHUK, CHURC1,
CHURC1-FNTB, CIAO2A, CIP2A, CIRBP, CIRSR, CIT, CKAP2, CKAP2L, CKAP5, CLASP1, CLASP2, CLASRP, CLCC1, CLCN3, CLCN6, CLEC16A, CLEC2D, CLGN, CLHC1, CLINT1, CLIP1, CLK1, CLK3, CLK4, CLMN,
CLNS1A, CLOCK, CLPX, CLSTN1, CLSTN3, CLTA, CLTC, CLTCL1, CLU, CLUHP3, CLYBL, CMIP, CMPK1, CMTR1, CNBP, CNDP2, CNEP1R1, CNKSR3, CNN3, CNOT1, CNOT10, CNOT12, CNOT2, CNOT4, CNOT6,
CNOT6L, CNOT8, CNOT9, CNTNAP3P2, CNTRL, COA6, COA8, COBL, COBLL1, COCH, COG1, COG2, COG3, COG4, COG5, COG6, COG7, COIL, COL27A1, COL4A5, COL7A1, COL9A2, COL9A3, COMMD10, COMMD3-BMI1,
COP1, COPA, COPB1, COPB2, COPS2, COPS5, COPS7B, COPZ1, CORO1C, COX10-DT, COX11, COX16, COX17, COX19, COX20, CP, CPAP, CPB2, CPD, CPE, CPEB4, CPLANE1, CPNE1, CPNE3, CPP,
CPQ, CPS1, CPSF2, CPSF3, CPSF6, CPSF7, CPT1A, CPT1B, CPVL, CRBN, CREB3L2, CREBBP, CREBRF, CREBZF, CRELD1, CREM, CRIM1, CRIPT, CRK, CRNKL1, CROCCP2, CRY1, CRYBB2P1, CRYBG1, CRYZ,
CRYZL1, CS, CSAD, CSDE1, CSE1L, CSGALNACT2, CSNK1A1, CSNK1G1, CSNK1G3, CSNK2A1, CSNK2A2, CSPP1, CSTF1, CSTF3, CTAGE3P, CTC1, CTCF, CTDSPL2, CTIF, CTNNA1, CTNNAL1, CTNNB1, CTNNBL1, CTNND1, CTPS1,
CTPS2, CTSL, CTTN, CTTNBP2NL, CUL1, CUL2, CUL3, CUL4A, CUL4B, CUL5, CUL7, CUL9, CUTC, CUX1, CWC15, CWC22, CWC25, CWC27, CWF19L2, CXADR, CYCS, CYFIP1, CYFIP2, CYP20A1, CYP4F12,
CYP4F3, CYP4V2, CYP51A1, CYTH1, CYTH2, CZIB, DAAM1, DAB1, DAB2, DAP3, DAPK1, DARS1, DARS2, DAZAP1, DBF4, DBI, DBN1, DBT, DCAF1, DCAF11, DCAF13, DCAF16, DCAF17, DCAF5, DCAF6,
DCAF8, DCBLD1, DCBLD2, DCDC2, DCLRE1C, DCP2, DCTN1, DCTN4, DCTN5, DCTN6, DCUN1D2, DCUN1D4, DDB2, DDC, DDHD1, DDHD2, DDI2, DDRGK1, DDX1, DDX10, DDX12B, DDX17, DDX18, DDX19A, DDX21,
DDX23, DDX24, DDX27, DDX31, DDX39B, DDX3X, DDX3Y, DDX41, DDX42, DDX46, DDX47, DDX5, DDX50, DDX52, DDX55, DDX56, DDX6, DECR1, DEK, DELE1, DENND11, DENND1A, DENND2B, DENND4A, DENND4C,
DENND5A, DENND6A, DENR, DEPDC1, DEPDC1B, DEPDC5, DEPDC7, DGCR8, DGKD, DGKE, DGKG, DGKK, DGLUCY, DHDDS, DHFR, DHRS3, DHX15, DHX16, DHX29, DHX30, DHX34, DHX35, DHX36, DHX38, DHX57,
DHX8, DHX9, DIAPH1, DIAPH2, DIAPH3, DICER1, DIDO1, DIP2A, DIP2B, DIRC3, DIS3, DIS3L, DIS3L2, DISC1, DKC1, DLAT, DLC1, DLD, DLEU1, DLG1, DLG5, DLGAP1-AS2, DLGAP5, DLST, DMTF1,
DMXL1, DMXL2, DNA2, DNAAF10, DNAAF4-CCPG1, DNAAF9, DNAH14, DNAJA1, DNAJA2, DNAJA3, DNAJB1, DNAJB11, DNAJB6, DNAJC10, DNAJC11, DNAJC13, DNAJC2, DNAJC21, DNAJC25, DNAJC25-GNG10, DNAJC3, DNAJC7, DNAJC8, DNHD1, DNM1L,
DNM2, DNMT1, DNPEP, DNTTIP2, DOCK1, DOCK4, DOCK5, DOCK7, DOK6, DONSON, DOP1A, DOT1L, DPH5, DPH6, DPM1, DPP4, DPP8, DPP9, DPY19L1, DPY19L1P1, DPY19L3, DPY19L4, DPY30, DPYD, DR1,
DRG1, DROSHA, DSC2, DSG2, DSN1, DSP, DST, DSTN, DTNB, DTWD1, DTX2P1-UPK3BP1-PMS2P11, DUS4L-BCAP29, DUSP11, DUSP16, DUT, DUXAP8, DVL3, DYM, DYNC1H1, DYNC1I2, DYNC1LI2, DYNC2I1, DYNC2LI1, DYNLT1, DYRK1A,
DZIP1, DZIP3, E2F3, EAPP, EARS2, EBAG9, EBNA1BP2, ECD, ECHDC1, ECHDC2, ECI2, ECPAS, ECT2, EDC3, EDC4, EDEM1, EDEM3, EDRF1, EEA1, EED, EEF1AKMT2, EEF1B2, EFCAB13-DT, EFCAB14, EFHC1,
EFR3A, EFTUD2, EGLN1, EGLN3, EHBP1, EHBP1L1, EHMT1, EHMT2, EIF1B, EIF2A, EIF2AK1, EIF2AK2, EIF2AK3, EIF2AK4, EIF2B4, EIF2S2, EIF2S3, EIF3A, EIF3B, EIF3C, EIF3D, EIF3G, EIF3H, EIF3J, EIF3J-DT,
EIF3M, EIF4A2, EIF4E2, EIF4ENIF1, EIF4G1, EIF4G2, EIF4G3, EIF5, EIF5B, ELF1, ELF2, ELK4, ELL2, ELMO2, ELMOD2, ELOA, ELOVL6, ELP1, ELP2, ELP3, EMBP1, EMC2, EMG1, EML2, EML4,
EML6, EMSY, ENAH, ENC1, ENGASE, ENO2, ENO3, ENOSF1, ENPP1, ENPP3, ENSA, ENTPD4, ENTPD5, EOLA2-DT, EP300, EP400, EP400P1, EPB41, EPB41L1, EPB41L2, EPB41L5, EPC1, EPC2, EPCAM, EPG5,
EPHX2, EPN2, EPRS1, EPS15, EPS15L1, EPS8, ERAP1, ERBB3, ERBIN, ERC1, ERCC2, ERCC3, ERCC4, ERCC5, ERCC6L2, ERCC8, ERGIC2, ERH, ERI1, ERI2, ERI3, ERICH1, ERLEC1, ERLIN1, ERLIN2,
ERMP1, ERO1A, ERO1B, ERP44, ERVK3-1, ESCO1, ESF1, ESYT2, ETAA1, ETF1, ETFA, ETFDH, ETNK1, EVI5, EWSR1, EXO1, EXOC1, EXOC2, EXOC4, EXOC5, EXOC6, EXOC6B, EXOG, EXOSC10, EXOSC2,
EXOSC8, EXOSC9, EYA3, EZH1, EZH2, EZR, F11, F5, F7, FAAH2, FAF1, FAM114A1, FAM117B, FAM120A, FAM120B, FAM133B, FAM135A, FAM13A, FAM13B, FAM169A, FAM171A1, FAM177A1, FAM184A, FAM185A, FAM193A,
FAM199X, FAM204A, FAM209A, FAM20B, FAM245B, FAM3B, FAM66D, FAM76B, FAM91A1, FAN1, FANCA, FANCC, FANCD2, FANCG, FANCI, FANCL, FAR2P1, FARP1, FARP2, FARSB, FASTKD1, FASTKD2, FAT1, FBH1, FBXL17,
FBXL20, FBXL21P, FBXL4, FBXL5, FBXO11, FBXO25, FBXO28, FBXO3, FBXO38, FBXO42, FBXO5, FBXO9, FBXW11, FBXW7, FBXW8, FCHO2, FCHSD2, FDFT1, FEM1C, FER, FERMT1, FERMT2, FEZ2, FGA, FGB,
FGD4, FGD5-AS1, FGFR1OP2, FGG, FGGY, FGL1, FHIP1B, FHIP2A, FHIT, FHOD1, FILIP1L, FIP1L1, FIRRE, FIRRM, FKBP15, FKBP3, FKBP5, FKBP9, FLCN, FLII, FLNB, FLOT1, FLVCR1, FLVCR2, FMC1-LUC7L2,
FMNL2, FMO5, FMR1, FN1, FN3K, FNBP1, FNBP1L, FNBP4, FNDC3A, FNDC3B, FNIP1, FNIP2, FNTA, FOCAD, FOXJ3, FOXN2, FOXN3, FOXP1, FOXQ1, FRA10AC1, FRAS1, FREM1, FRG1BP, FRG1CP, FRG1HP,
FRK, FRRS1, FRS2, FRY, FRYL, FSAF1, FSBP, FSD1L, FST, FTO, FTSJ3, FTX, FUBP1, FUCA2, FUS, FXR1, FYN, FYRD1, FYTTD1, G2E3, G3BP1, G3BP2, GAA, GABPB1-AS1, GABRE,
GAK, GALE, GALK2, GAN, GANC, GAPVD1, GARS1, GARS1-DT, GART, GAS2, GAS2L3, GASK1B-AS1, GATAD2A, GATAD2B, GATM, GBA2, GBE1, GBF1, GCC2, GCFC2, GCKR, GCLC, GCN1, GDAP2, GDI2,
GEMIN2, GEMIN5, GEMIN6, GEMIN8, GEN1, GFM1, GFM2, GFPT1, GGA1, GGA2, GGA3, GGCX, GGH, GGNBP2, GGPS1, GGT7, GHITM, GID8, GIGYF1, GIGYF2, GINS1, GIPC2, GIT2, GK, GK5,
GKAP1, GLDC, GLG1, GLMN, GLMP, GLOD4, GLRX3, GLS, GLT8D1, GLUD1, GLUL, GLYR1, GMCL1, GMDS, GMDS-DT, GMFB, GMNN, GMPR2, GMPS, GNAI3, GNE, GNL1, GNL2, GNL3, GNL3L,
GNPAT, GNPNAT1, GNPTAB, GNS, GOLGA1, GOLGA2, GOLGA2P5, GOLGA3, GOLGA4, GOLGA5, GOLGA8A, GOLGA8B, GOLGB1, GOLIM4, GOLM2, GOLPH3, GON4L, GOPC, GORASP2, GOSR1, GPALPP1, GPAM, GPATCH2L, GPATCH8, GPBP1,
GPBP1L1, GPC3, GPC6, GPCPD1, GPHN, GPN3, GPR107, GPS2, GRAMD2B, GRB14, GREB1, GRIPAP1, GRK3, GRSF1, GRTP1, GSAP, GSDMB, GSE1, GSK3B, GSPT1, GSR, GSTO1, GTF2A1, GTF2E2, GTF2F1,
GTF2F2, GTF2H1, GTF2H2, GTF2H2C, GTF2H3, GTF2H4, GTF2I, GTF2IP12, GTF2IP4, GTF2IP7, GTF3A, GTF3C1, GTF3C2, GTF3C3, GTF3C6, GTPBP10, GTPBP2, GTPBP4, GUF1, GUSB, GUSBP1, GUSBP11, GUSBP18, GXYLT2, GZF1,
H1-0, H1-2, H1-4, H2BC15, HABP4, HACD3, HACE1, HACL1, HADH, HADHA, HADHB, HAL, HARS1, HARS2, HAT1, HAUS1, HAUS3, HAUS4, HAUS6, HBP1, HBS1L, HDAC1, HDAC2, HDAC4, HDAC6,
HDAC8, HDDC2, HDGFL2, HDHD2, HDLBP, HEATR1, HEATR3, HEATR5A, HEATR5B, HECTD1, HECTD4, HELB, HELLS, HELZ, HEMK2, HERC1, HERC2, HERC2P2, HERC2P3, HERC4, HERPUD2, HEXA, HGD, HGS, HIBADH,
HIBCH, HIF1A, HIF1AN, HIPK1, HIPK2, HIPK3, HIRA, HISLA, HIVEP1, HIVEP2, HLTF, HMBOX1, HMG20A, HMGB1, HMGB2, HMGB3, HMGCR, HMGCS1, HMGN1, HMGN3, HMGXB3, HMGXB4, HMMR, HNMT, HNRNPA1,
HNRNPA2B1, HNRNPA3, HNRNPA3P6, HNRNPC, HNRNPD, HNRNPDL, HNRNPH1, HNRNPH3, HNRNPK, HNRNPL, HNRNPLL, HNRNPM, HNRNPR, HNRNPU, HNRNPUL1, HNRNPUL2, HNRNPUL2-BSCL2, HOMER1, HOMER2, HOOK1, HOOK3, HP, HP1BP3, HPRT1, HPS3,
HPS4, HS2ST1, HS3ST5, HSD17B11, HSD17B12, HSD17B4, HSDL1, HSDL2, HSP90AA1, HSP90AB1, HSP90AB2P, HSP90B1, HSPA4, HSPA4L, HSPA5, HSPA8, HSPA9, HSPD1, HSPE1-MOB4, HSPG2, HSPH1, HTATSF1, HTT, HUS1, HUWE1,
HYCC1, HYCC2, HYOU1, IARS1, IARS2, IBTK, ICE1, ICE2, IDE, IDH1, IDH3B, IDI1, IER3IP1, IFNAR1, IFNAR2, IFNAR2-IL10RB, IFNGR1, IFRD1, IFT140, IFT172, IFT80, IFT81, IFT88, IGBP1, IGF1R,
IGF2BP1, IGF2BP2, IGF2BP3, IGF2R, IGHMBP2, IGSF1, IK, IKBIP, IKBKB, IKZF5, IL13RA1, IL17RB, IL1R1, IL1RAP, IL6ST, ILF2, ILF3, ILKAP, IMMP2L, IMMT, IMPA1, ING5, INO80, INO80B, INO80B-WBP1,
INO80D, INPP4A, INPP5B, INPP5F, INPPL1, INSIG2, INTS10, INTS11, INTS13, INTS14, INTS2, INTS3, INTS4, INTS6, INTS7, INTS8, INTU, INVS, IP6K2, IPO11, IPO4, IPO5, IPO7, IPO8, IPO9,
IQCB1, IQGAP1, IQGAP2, IQGAP3, IREB2, IRF2, IRF9, ISCU, ISM2, IST1, ITCH, ITFG1, ITFG2, ITGA1, ITGA2, ITGA6, ITGAV, ITGB1, ITGB1BP1, ITGB5, ITIH2, ITIH3, ITM2B, ITPR1, ITPR2,
ITPRID2, ITSN1, ITSN2, IVD, IVNS1ABP, IWS1, JADE3, JAG1, JAK1, JAK2, JAK3, JARID2, JMJD1C, JMY, JUN, KALRN, KANK1, KANSL1, KANSL1L-AS1, KANSL3, KARS1, KAT14, KAT2A, KAT6A, KAT6B,
KAT7, KATNAL1, KATNBL1, KATNIP, KBTBD2, KCNQ1OT1, KCTD20, KCTD21-AS1, KCTD3, KDM1A, KDM2A, KDM2B, KDM3A, KDM3B, KDM4A, KDM4C, KDM5A, KDM5B, KDM5C, KDM5D, KDM6A, KDM7A, KDSR, KHDC4, KHDRBS1,
KHSRP, KIAA0232, KIAA0319L, KIAA0586, KIAA0753, KIAA1143, KIAA1217, KIAA1328, KIAA1586, KIAA1958, KIDINS220, KIF11, KIF13A, KIF13B, KIF14, KIF15, KIF16B, KIF1B, KIF1C, KIF20A, KIF20B, KIF21A, KIF22, KIF23, KIF2A,
KIF2C, KIF3B, KIF3C, KIF4A, KIF5B, KIFC3, KIZ, KLC1, KLC4, KLF10, KLHDC2, KLHDC4, KLHL11, KLHL14, KLHL23, KLHL24, KLHL5, KLHL7, KMT2A, KMT2B, KMT2C, KMT2D, KMT2E, KMT5B, KNL1,
KNOP1, KNTC1, KPNA1, KPNA2P3, KPNA3, KPNA4, KPNA5, KPNA6, KPNB1, KRABD4, KRABD5, KRIT1, KRR1, KTN1, KYAT1, KYAT3, KYNU, L2HGDH, L3HYPDH, L3MBTL1, L3MBTL2, L3MBTL4, LACTB, LAMB1, LAMC1,
LAMTOR5-AS1, LANCL1, LARP1, LARP1B, LARP4, LARP4B, LARP7, LARS1, LARS2, LAS1L, LATS1, LBHD1, LBR, LCAT, LCMT1, LCOR, LCORL, LDAH, LEMD2, LEMD3, LENG8, LEO1, LEPROTL1, LGALS8, LGR4,
LGR5, LIFR, LIG3, LIMA1, LIMK2, LIN28B, LIN54, LIN7C, LINC-PINT, LINC00174, LINC00261, LINC00630, LINC01002, LINC01060, LINC01091, LINC01118, LINC01128, LINC01355, LINC01473, LINC01515, LINC01572, LINC01876, LINC02754, LINC02866, LMAN1,
LMBR1, LMBR1L, LMBRD1, LMNB1, LMO7, LNPEP, LNPK, LNX2, LONP2, LONRF1, LONRF3, LPAR6, LPCAT1, LPCAT4, LPIN1, LPIN2, LPIN3, LPP, LRBA, LRCH1, LRCH3, LRIF1, LRIG1, LRIG2, LRMDA,
LRP1, LRP6, LRPAP1, LRPPRC, LRRC1, LRRC28, LRRC37BP1, LRRC40, LRRC41, LRRC69, LRRFIP1, LRRFIP2, LRSAM1, LSM14A, LSM14B, LSM3, LSM5, LSM6, LSM8, LTA4H, LTN1, LTV1, LUC7L, LUC7L2, LUC7L3,
LUZP1, LYAR, LYPLAL1, LZIC, M6PR, MACF1, MACO1, MADD, MAGED2, MAGEF1, MAGI1, MAGI2, MAGI3, MAGOH, MAGOHB, MAK16, MALAT1, MALRD1, MALSU1, MALT1, MAN1A1, MAN1A2, MAN2A1, MAN2C1, MANBA,
MANF, MAOA, MAP1B, MAP2K1, MAP2K4, MAP2K5, MAP3K1, MAP3K13, MAP3K2, MAP3K20, MAP3K4, MAP3K7, MAP3K8, MAP4, MAP4K3, MAP4K3-DT, MAP4K4, MAP4K5, MAP7D2, MAPK1, MAPK14, MAPK6, MAPK8, MAPK8IP3, MAPK9,
MAPKAP1, MAPKAPK5, MAPRE1, MARCHF5, MARCHF6, MARCHF7, MARF1, MARK2, MARK3, MARS1, MAST2, MASTL, MAT1A, MAT2A, MATR3, MAX, MBD1, MBD2, MBD5, MBIP, MBNL2, MBTD1, MBTPS1, MCCC1, MCCC2,
MCEE, MCF2L, MCL1, MCM3, MCM3AP, MCM4, MCM7, MCM8, MCM9, MCMBP, MCPH1, MDC1, MDH1, MDM2, MDM4, MDN1, MED1, MED13, MED13L, MED14, MED17, MED19, MED20, MED23, MED24,
MED4, MED6, MEF2A, MELK, MEMO1, MERTK, MESD, METAP1, METAP1D, METAP2, METTL14, METTL15, METTL16, METTL17, METTL22, METTL23, METTL2B, METTL3, METTL5, METTL6, METTL9, MEX3C, MFF, MFN1, MFSD1,
MFSD11, MFSD8, MGA, MGAT4A, MGAT5, MGME1, MIA2, MIA3, MIB1, MICA, MICAL3, MICU1, MICU2, MICU3, MIER1, MIER3, MIGA1, MIMS1, MINDY2, MINK1, MINPP1, MIPOL1, MIR6834, MIR6857, MIR6866,
MIS18BP1, MITD1, MKI67, MKKS, MKLN1, MKNK1, MKRN1, MKRN5P, MLEC, MLH1, MLH3, MLLT10, MLLT6, MLX, MMADHC, MMD, MMS19, MMS22L, MMUT, MNAT1, MNMIP1, MOB1A, MOB4, MOCOS, MOCS2,
MON2, MORC2, MORC3, MORF4L1, MORF4L2, MOV10, MPC1, MPDZ, MPHOSPH10, MPHOSPH6, MPHOSPH8, MPHOSPH9, MPP7, MPRIP, MRE11, MREG, MRNIP, MROH7-TTC4, MRPL1, MRPL16, MRPL20, MRPL21, MRPL22, MRPL3, MRPL30,
MRPL33, MRPL42, MRPL45, MRPL45P2, MRPL46, MRPS15, MRPS22, MRPS23, MRPS25, MRPS27, MRPS30, MRPS31P4, MRPS31P5, MRPS35, MRPS5, MRPS7, MRPS9, MRRF, MRS2, MRTFB, MSH2, MSH3, MSH5, MSH5-SAPCD1, MSH6

RNA-binding protein and cell line: BCLAF1 HepG2
